microRNA set: positive regulation of integrin biosynthetic process
Species: Mus musculus
Database: miEAA, miRPathDB GO Biological process mature

microRNAs (2):
- mmu-miR-503-5p
- mmu-miR-664-3p
